Organism: Homo sapiens
Source: DisGeNET, all sources
Class: Disease or Syndrome

Score below 0.1, mostly text-mined (8):
CXCL8, IL17A, LCN2, TLR4, TLR6, IL22, SFTPA1, SFTPA2

Disease: Klebsiella pneumoniae infection
UMLS: C0948802
